microRNA set: vascular endothelial growth factor receptor-1 signaling pathway (GO:0036323)
Species: Mus musculus
Database: miEAA, GO Annotations indirect mature

microRNAs (6):
mmu-miR-9-5p, mmu-miR-200c-3p, mmu-miR-200a-3p, mmu-miR-200b-3p, mmu-miR-429-3p, mmu-miR-181a-5p
